GO term: post-transcriptional regulation of gene expression
Species: Candida albicans SC5314
Database: Gene Ontology annotations
Description: Any process that modulates the frequency, rate or extent of gene expression after the production of an RNA transcript.
Identifier: GO:0010608
Synonyms: posttranscriptional regulation of gene expression
Parent terms: is a regulation of gene expression
Child terms with annotated genes: regulation of translation (31); post-transcriptional gene silencing (2); regulation of RNA stability (24)
Aspect: biological process
Evidence codes: IBA biological aspect of ancestor

Genes annotated directly (2):
- MPT5 (Mpt5p): involved in, IBA
- CAALFM_C300730WA (uncharacterized protein): involved in, IBA

Further genes annotated to more specific terms (54):
YML6, PAN3, CAALFM_CR08930CA, PSP2, CDC39, NOT5, CAALFM_C404870CA, CAALFM_C101470WA, DOM34, CAALFM_CR03350CA, CAALFM_C102850WA, CAALFM_C501300CA, CAALFM_C703840WA, CAALFM_C100330CA, CAALFM_CR00820CA, ELP3, CAALFM_C111900CA, CAALFM_C603380WA, PPR11, NAM7, RMS1, CAALFM_C112570CA, GIS2, POP2, DHH1,
PPR13, CAALFM_C101580WA, CAALFM_C103370WA, HOG1, NOT3, RPL16A, RPB7, ASC1, DCR1, AEP3, DCP2, MTG1, PPR7, CAALFM_C109070WA, CAALFM_C701190WA, GCN1, GCN2, CAALFM_C205160CA, CCR4, CAALFM_C206200CA, OFD1, DED1, CAALFM_C105420WA, TOR1, AGO1,
CAALFM_C302290WA, CAALFM_C500030WA, PUF3, PPR4
